Transcription factor: Sox18 (SRY (sex determining region Y)-box 18)
Species: Mus musculus
Database: DoRothEA, low-confidence levels D and E
Confidence scale: A (highest, curated) to E (lowest, predicted from motifs or co-expression)

Confidence E, positive mode of regulation (219):
Palm, Ccdc85b, Zbtb46, Syde1, Chst2, Msx1, Adcy4, Tmem121, Kctd15, Cdc42ep2, Nrarp, Eng, Gimap4, Dhh, A2m, Mier2, Cavin1, Gimap8, Pheta2, Nr2f2, Tspan7, Rras, Ripor1, Avpr2, Fgd5,
Meox1, Gpr4, Nos3, Pcdh12, Ecscr, Icam2, Klf2, Cdc42ep5, Ppfia3, Gja5, Hecw2, Smad6, Cbx2, Ptprb, Ltk, Tbxa2r, Gimap6, Caskin2, Cd320, Nova2, Sox17, Snai1, Adgrf5, Wnt6, Sema3f,
Ramp3, Hic1, Tmem160, Adprh, Aqp1, Tns2, Cldn5, Elfn1, Cmtm8, Hyal2, Dipk2b, Thsd1, Slco2a1, Esam, Cd93, Tinagl1, Gper1, Tal1, Mmrn2, Acvrl1, Npr1, Sncg, Rgs3, Ccl6, Jag2,
Jund, Myo7b, Exoc3l2, Pcdh1, Shank3, Fam171a1, Tek, Doc2b, Cdh5, Sh2b3, Epha2, Pde2a, Dusp23, Id1, Tcf15, Abi3, Erg, Scarf1, Ccl9, Cox4i2, Slc52a3, Robo4, Lyl1, Clec14a, Rflnb,
Gimap1, Chst7, Lrrc4, Hspa12b, Tamalin, Spaar, Rasip1, Lhx6, Bcl6b, Adgrl4, Id3, Crip2, Spns2, Map3k11, Lmo2, Arhgef15, Sipa1, Cyb5r3, Fli1, Adra2c, Abhd17a, Antkmt, Pdgfb, Aif1l, Heg1,
Tpgs1, Olfm1, Mapk12, Tlnrd1, Kdr, Tmem88, Egfl7, Ephb4, Eva1b, Cbfa2t3, Fam110d, Cavin3, Sema6b, Lrrc32, Fut1, Tbx2, Gimap7, Card10, Gja4, Nes, Ramp2, Tmem273, Bad, Kank3, Vwa1,
Sh2d3c, She, Ldb2, Arap3, Cpne2, Zfp423, S1pr1, Clec3b, Clic3, Adam15, Cyyr1, Hyal1, Il27ra, Dipk1b, Cd300lg, Ccm2l, Kif17, Podxl, Mfng, Afap1l1, Tspan18, Arhgap31, Foxs1, Vwf, Lfng,
Dusp7, Kif26a, Ccdc85a, Pcgf2, Thbd, Gpihbp1, Cracdl, Plxnd1, Nrros, Ncbp2as2, Notch3, Exoc3l, Sema3g, Pkn3, Hey1, Mall, Plvap, Adissp, Gas2l1, Gng11, Fscn1, Ppp1r14a, Tmem204, Ushbp1, Lims2,
Cd34, Tie1, Pecam1, Efnb1, Coxfa4l2, Sox7, Gata2, Taf15, Nherf2, Adgrg1, Zfp467, Neurl1b, Notch1, Sigirr, Pik3r3, Ehd2, Orai1, Selp, Tusc1
